Cytosolic histidine transfer rnas (TRNA-C-HIS)
Drosophila melanogaster, FlyBase gene groups

Identifier: FBgg0000401
Parent terms: subgroup of Cytosolic transfer rnas (TRNA-C)
Child terms with annotated genes: Cytosolic histidine-gtg transfer rnas (TRNA-C-HIS-GTG) (6)

Cytosolic histidine-gtg transfer rnas (TRNA-C-HIS-GTG) (6):
tRNA:His-GTG-1-1, tRNA:His-GTG-1-2, tRNA:His-GTG-1-3, tRNA:His-GTG-1-4, tRNA:His-GTG-1-5, tRNA:His-GTG-2-1Psi
